Organism: Rattus norvegicus
Source: miEAA, GO Annotations indirect mature

microRNAs (12):
rno-miR-34a-5p, rno-miR-150-5p, rno-miR-16-5p, rno-miR-29a-3p, rno-miR-206-3p, rno-miR-203a-3p, rno-miR-181a-5p, rno-miR-26b-5p, rno-miR-101b-3p, rno-miR-322-5p, rno-miR-29b-3p, rno-miR-433-3p

microRNA set: lactation (GO:0007595)
